# intermediate mesoderm development (GO:0048389)

Organism: Mus musculus
Source: miEAA, GO Annotations indirect mature

microRNAs (3):
mmu-miR-155-5p, mmu-miR-20a-5p, mmu-miR-17-5p
